Organism: Mus musculus
Source: Mouse Genome Informatics, Mammalian Phenotype annotations of single-gene genotypes

Genes whose perturbation gives this phenotype (3):
- Bloc1s2 (biogenesis of lysosomal organelles complex-1, subunit 2): Bloc1s2<tm1Wli>/Bloc1s2<tm1Wli> PMID:27719760
- Wdfy3 (WD repeat and FYVE domain containing 3): Wdfy3<disc>/Wdfy3<disc> PMID:25198012
- Gatad2b (GATA zinc finger domain containing 2B): Gatad2b<tm1a(EUCOMM)Hmgu>/Gatad2b<tm1a(EUCOMM)Hmgu> PMID:38238293; Gatad2b<tm1a(EUCOMM)Hmgu>/Gatad2b<+> PMID:38238293

Phenotype: increased radial glial cell number
increase in the number of the supporting cells of the developing central nervous system that guide neuronal migration during development and exchange metabolites with developing and migrating neurons; these cells differentiate into astrocytes and some neuronal types in the adult
Identifier: MP:0020389
Synonyms: elevated radial glial cell number
Parent terms: is a abnormal radial glial cell number
